AVATROMBOPAG
Homo sapiens, Harmonizome dataset DGIdb Drug Targets 2026

Link: https://dgidb.org/results?searchType=drug&searchTerms=AVATROMBOPAG
Set type: drug
Association: protein-drug associations by data aggregation and curation
Measurement: association by data aggregation

Genes (8):
- MPL (MPL proto-oncogene, thrombopoietin receptor)
- PROS1 (protein S)
- F5 (coagulation factor V)
- PROC (protein C, inactivator of coagulation factors Va and VIIIa)
- SERPINC1 (serpin family C member 1)
- F2 (coagulation factor II, thrombin)
- ABCB1 (ATP binding cassette subfamily B member 1)
- CYP2C9 (cytochrome P450 family 2 subfamily C member 9)
